Set: ZNF528
Species: Homo sapiens
Database: Harmonizome dataset JASPAR Predicted Human Transcription Factor Targets 2025
Description: zinc finger protein 528.  (NCBI Entrez Gene Database, 84436)
Link: https://ncbi.nlm.nih.gov/gene/84436
Set type: transcription factor
Association: target gene-transcription factor associations predicted using known transcription factor binding site motifs
Measurement: association by computational motif search

Genes (2500):
CT45A8, H4C15, POTEI, DNAAF9, CT45A10, CT45A7, FARP2, RPL15, TSPY10, PPAN-P2RY11, POTEB3, LY6G6F, AZIN2, TSPAN9, H3C7, RNASE12, SLC25A37, BPNT1, PRR20E, TRMT10A, MTTP, SERPINA2, PLCXD1, ZNF512, WWTR1,
KLF18, NPPB, ATP1A4, DLC1, MAMDC2, NPY4R2, TBC1D3I, TFF1, UNC13D, TSPAN32, KRTAP12-4, HOOK3, TACR1, KYAT1, SGK3, ZMYND8, LGALS9C, CSF2, FGD5, SPINT1, TUBB, SV2C, H2BC4, TBC1D3G, DUT-AS1,
SLC48A1, MIPEP, KCNG4, PANO1, LY6G6F-LY6G6D, SPATA24, CORIN, SIRT1, CPAP, CNPY1, TESK2, PRTFDC1, STUB1, RNASEH1, LVRN, TINAGL1, SMC3, RNASE3, GLTP, MPZ, SLPI, KRT32, LILRA6, KCTD11, USP17L8,
COLEC12, UXT, MPO, CLSTN1, PEX2, SLC5A2, MRI1, ARK2C, LY6L, KCNH8, KRTAP5-4, ANKRD34B, RPL37, NGRN, MSLN, ITPR2, HESX1, APPL1, FAM25G, PRSS55, SULT1C4, CX3CL1, FBXO24, SHBG, ENTHD1,
KRT7, MRPL13, PLA2G2C, TTC21A, KRT6C, PRKCSH, MPP2, KIF23, NRTN, PPP3R1, HNF4G, IL19, DUSP12, ARL17B, SESN1, CEP57L1, PROX2, ANKRD18A, TMEM210, SLC25A35, CBR3, TAC4, CD1E, TPGS1, RNF38,
USP17L7, CT45A5, ACOXL, CD79B, KRTAP10-10, USP17L2, LPCAT2, TIGD7, CLEC3A, PPP4R4, PANX3, NLRP3, ZNF679, USP32, PRR15L, FRG2B, FIGLA, TTC4, SPRR2F, SMIM13, WFDC5, FBXL15, KRT75, POTEC, APBB2,
POLG2, S100A3, KRT4, USP17L13, PDZD2, BLCAP, RAPGEF6, ISX, OSGIN1, ADAMTSL1, CDH15, SPIDR, CZIB, TIE1, CERS3, CHIT1, CPNE1, PRKCI, EVPL, DCAF8L1, EVX1, DIPK2A, XAGE3, CST7, CARD16,
PMM2, WDR91, UGT1A10, ULBP3, DERL2, MT1X, GSDMD, ALG2, USH1G, AIRE, CFAP73, NUDT14, MAP7D1, TUBG1, DNAJC30, MB21D2, CLASP1, RGPD3, TELO2, PRPF4, CDC26, B4GALNT3, MAGEA4, SLC6A19, PRRG3,
UGT1A8, PPP1R15A, TTC38, COPS3, PNPO, TAGLN, ZNF407, LAMTOR1, SEC61B, OBP2B, LDLR, PLEKHS1, MAT2A, RPS19, TRPM1, ENO3, SRMS, NCOA3, PRNP, AK1, TMEM276-ZFTRAF1, MINDY4, CCDC34, CRYZL1, ACSM5,
BNIP2, BPIFA2, TECPR2, NDUFAB1, TMEM147, PRPH2, C1RL, VPS33B, CCNE2, CHMP1A, SPATA33, PCSK1, ADCK5, SELENOM, SLC34A1, MTA3, SMG7, MYNN, TMEM9B, RBM41, GTF2F2, BOC, THBD, INSM1, CMTR2,
OR2AG1, SLC37A1, MMD, MKX, IFI44, LYSMD1, STARD13, OTOP2, KRT6A, LDHD, NBPF1, DELE1, CD5, SH3BGRL, CNKSR3, SMARCA4, RP1L1, REPS1, CHRAC1, AMY1C, CACNG1, TADA1, IDH3G, CABP2, DHRS2,
TAS2R42, SLC39A4, RNF181, GLO1, SCGB1C2, TRPM3, KRTAP23-1, COL9A3, PPY, PARP6, NDUFAF6, FEM1C, CCDC25, SLC7A9, IQSEC1, ZNF544, TSSK2, CCDC183, SLC25A20, PRR14L, CCAR1, SAA2, ZNF624, SLC25A2, SERPINC1,
TRABD, SLC47A2, HSPB7, PXMP2, ISLR2, ERVFRD-1, UBXN10, HLTF, KLHL13, TMPRSS4, COL5A1, NBPF20, ADD2, USP17L3, PFKFB4, PTGES3L, PGM2L1, MPPE1, STMP1, PVALEF, SDC3, PABPC4, CEP131, WNK2, PROC,
DENND3, ABCC3, USP17L26, KLHL38, PGLYRP4, DEFB135, REELD1, IBTK, PTCD1, ATP5MF, ATP5MF-PTCD1, USP17L22, USP17L20, ZKSCAN2, GOLT1A, FRG2, YWHAQ, SAP30BP, RECQL5, TBC1D3, TBC1D3B, LGALS7B, MARCHF9, ARSJ, SDR39U1,
NOTUM, GAL3ST1, LDLRAD1, HECA, RSPH10B, IRF6, ANKRD50, MOGAT3, SCUBE2, TMCC1, CD22, DDX59-AS1, MYEOV, RBAK-RBAKDN, AFF2, AKR1B10, BGN, CCDC69, RIPPLY3, JPH3, S100A4, RPL35A, ART5, EXT1, FASTK,
QRICH1, PYROXD2, GLRX, HMOX1, DAZAP2, EGFLAM, LNPEP, TRIM23, ACAD10, C6orf89, RSF1, NUP133, DCTN4, TET1, TBC1D3L, PPP1R1C, ZNF395, EEIG1, SLC39A11, KIF1C-AS1, CSRP1, TNIP1, FUT3, USP17L30, USP17L28,
USP17L23, USP17L5, USP17L29, USP17L27, USP17L24, USP17L25, USP17L15, PRAG1, BNC1, CYB5R1, INF2, DCHS2, BPIFB1, CRIP3, SLURP1, ERP27, TCEAL5, LACRT, ALOX12B, TREML1, SKIC8, PRDX5, KIAA0825, SNRPD2, RASGRF1,
PTX4, KRABD5, ALPP, KDF1, ACTA2, STYK1, RHOXF1, HCCS, DSC3, KCNJ9, GLYAT, ZNF566, CRYBB1, MUC5B, LILRB5, CCKBR, DAAM2-AS1, UQCRQ, TCF7L2, SCNN1A, VSTM2B, HECTD1, EML1, HNRNPH1, DNLZ,
DEXI, ATP6V0B, TTC34, NANOS1, ARL15, NTMT2, IFNL1, ZNF251, AK8, SLC30A9, PSAPL1, OR4P4, SRFBP1, LRP5, IMPDH1, ZBTB43, FAM90A11, LHFPL7, KRT35, TGFA, TLR5, DDX18, TRAPPC3, GOLGA6L7, ATOH8,
NANOS3, USP1, LZTS1, EHMT1, SIAH1, RIN3, ZNF19, MXI1, AVIL, DSCAML1, CLCNKB, KRTAP10-8, ANAPC11, PGBD4, NOL6, TRAF6, RAG1, UBE2Z, PDZK1, DRP2, GATD1, CYTH4, MYH7, SLCO5A1, PDIA6,
TPR, ODR4, TIMM9, FYRD1, RNF14, ZNF749, PPFIBP2, COL15A1, MAGEC1, PTPRR, PHETA1, CGGBP1, S100A10, MAMDC4, CCL20, PTGES2, RIN1, RHBDL1, SLCO4A1, GPC4, LCN2, TMEM235, XG, ZNF573, PPP1R3E,
ZNF44, SPMIP8, MAGOHB, ZNF239, ELOVL7, ZKSCAN5, ZFP41, ZBTB5, BAG4, LLGL1, KDM3B, UNC5CL, USP17L10, SETDB2, TMEM221, STING1, INPP5K, PTK6, GLIS2, TNNI3, CFI, SCGB1D1, TNFAIP6, FAM170B, TEKTIP1,
EIF4G2, FZR1, DIDO1, USP17L1, TLDC2, OR2J3, SPPL2A, LAMA4, RGS9BP, PEX10, HGH1, POTEG, CD163L1, LRRC3B, STAMBPL1, MEIG1, DCLRE1C, SGIP1, AP2A2, SPRR2B, DRC5, CNGB1, BZW2, DYNC1LI1, SLC25A21,
RAD9A, CBFA2T3, HOXB6, OR52D1, RELL1, CCDC33, DPEP2, KLHL3, CLIC3, HSPA12B, HERC3, BGLAP, CDC42EP3, TSTD1, CSNK1A1, RPP21, ALG10B, ANKRD65, TRPC6, RPS13, PRSS58, PCDHB12, EHD1, NPAS4, VCF1,
TBC1D21, ZFR, BCL3, ZP4, PEDS1-UBE2V1, PEDS1, RAB33B, FASN, POLDIP3, GABARAP, ARHGEF7, NFATC2, NEUROG2, RIPK2, ZNF599, CYP2R1, RAB5C, NEB, AMZ1, ABHD17C, LTB, FBXO42, SZRD1, PXDNL, ZAP70,
COPB1, SERF2, OBP2A, ZNF683, BMS1, FYCO1, TUBB2A, ATAT1, UQCRB, CENPK, PPWD1, UBD, LRIT2, PCDHB11, CINP, PLPPR2, CNTLN, CALHM1, H1-8, IL18BP, CAMK1G, FNDC11, CWC22, GPR152, ELOVL3,
RSL1D1, KRTAP5-7, EGFL7, RC3H2, NOTCH2, MADD, FAM204A, PNKD, MAGEA8, KRTAP5-11, DDR1, NCS1, TIMMDC1, RGL3, TMEM120A, EHBP1L1, TXN2, INHBC, ETF1, CCL27, ERGIC3, PGM1, RAET1E, SUPT20HL2, RHOV,
MX1, FOXN1, BHLHE40, IFNL4, RSPH1, GLT1D1, SBK1, FAM236C, ZNF610, SPAG11B, CSF3, ASAH2, CYP17A1, SELENOK, MRPL40, ARMC10, CDC34, LRPPRC, SMC5, CCDC9B, CD7, PDLIM3, MED16, MYOZ3, GPR132,
NUTM2F, IL2RB, KRT25, MYPN, SAT2, FOXB1, PFDN1, NUDT16L1, SLC5A7, TNS1, KRT6B, NBEA, ANGPT4, GPR155, NCALD, CYP2U1, FAM237A, ENTREP1, NXNL1, RNF224, TIMP4, RDH16, VCPKMT, TSPAN18, KRTAP8-1,
YBX1, SNN, TTC29, ERC2, NRXN2, LMOD3, F2RL1, METTL4, NDC80, APRT, NEBL, HMGCL, PRR13, RNF141, SPAG6, MYL4, OR12D3, CDKAL1, S1PR1, ZC3H18, PCYT1A, OCM, PCIF1, PPP6R3, CA7,
TMEM208, METAP2, ADAP2, PECAM1, AUH, UBA7, ZNF185, HSD17B1, GKN1, PLAC8, CPO, VCY1B, CTTNBP2NL, TSPAN2, TRANK1, RABL3, TSC2, ADGRD2, DUS3L, NBPF15, DUSP28, DYNLT1, ZBTB35, ZWINT, LAX1,
RNASE1, ZNF586, NRN1L, TMSB4X, STIM2, USP15, TTLL9, DUSP15, KRT82, FGF8, INTS7, DTL, SPATA19, PRRG2, LIMCH1, TMEM31, CCNP, BFSP2, SSRP1, EPHB3, SHKBP1, CYP21A2, PSKH2, ANKS3, DNAAF8,
SUGP2, BRD2, SLC6A15, SEPTIN3, ASXL2, SNAP91, NRXN3, RNF166, CTU2, PLA1A, HMBS, CCL8, EFCC1, PLA2G12B, IRAG2, PRR23A, MAGED4B, DYDC1, MAG, CCNA1, RGPD1, PXMP4, BMAL2, SMAD3, ZNF248,
KCND3, PLEKHJ1, GSG1L, OXGR1, ICA1L, LIN9, MAGEA1, CAV1, ADAT1, MYL11, CRACD, NTHL1, GRAMD4, FOSB, WAPL, SOAT1, SLC2A10, FAHD2A, XPNPEP2, LILRB2, PGPEP1, LAIR1, RAB7B, GEMIN7, KIF1A,
FREY1, PLA2G3, KNG1, ICAM4, RASD2, USP7, AMH, GRID2, NUDCD3, SIK3, RNF32, KCNJ6, PCYT2, SCML2, RALY, CXCL10, TTC24, SPATA2, CSGALNACT2, FLII, CH25H, MYO10, ZBED1, DHRSX, CASP8AP2,
LGR6, PSMD9, SLC15A2, FAM237B, SRSF2, AAMDC, PERP, IDO1, NAT8, MICALL2, BMP6, AIPL1, LRRC74B, CDNF, INTS15, NUDT12, NME4, TREM2, FFAR3, CAPN1, NOBOX, RETREG3, SPMAP1, ZNF616, CUBN,
CLEC10A, MCTS1, SGMS1, TNFRSF10C, NPRL2, CENPP, PPP1R13L, DKK3, USP3, TRHDE, KHDC1, COL4A2, CARMIL1, CAVIN3, EDN3, OSBPL7, EIF2AK4, AP5M1, SYT12, BAAT, LRIT1, MAEA, GAB2, FOLR3, IDH2,
MTHFD2, TENM3, LENG8, TNFSF10, OR51F1, GAPDHS, GAPT, CTSK, GPATCH4, STOML2, MCF2L2, ATP5MC2, NBPF10, TARBP2, RDH14, AHSA1, VIPAS39, CCDC8, LPIN3, RNF151, ADPGK, EPS8L3, LRIT3, OPN3, LIPT2-AS1,
SPINK4, SH2B3, USP17L21, USP17L19, CCDC198, MCC, DHRS7, SLC6A14, SHISAL1, CDCA3, OR2A7, KRTAP12-1, QPCTL, SCG3, TTC16, FCRL4, SH2B2, EPHA5, LRRCC1, ECSCR, NCDN, ISYNA1, SYS1, MYADM, DESI2,
ZNF79, ALDH1A3, RXFP4, MSX2, BLVRA, RNF138, OR9G9, HRNR, CRIPTO3, PCDHA6, ZAR1L, SLC52A2, ADAMTS4, MAP2K7, ACTRT1, ADIPOR1, UBE2V1, KRT18, SEMA3G, KLRG1, HSPA14, MSANTD7, CEP170B, FECH, QRSL1,
RTN4IP1, KIAA0319L, TEX2, CORO2A, ALG11, AOC1, CCDC88A, SPTBN2, TOP6BL, KRT1, SIGLECL1, ZNF83, SLC30A7, POLR1H, DNAH10, TRAPPC12, TIMM50, CYB561D1, CEACAM5, NDUFB1, CPSF2, H2BC12L, SHTN1, CLEC12A, MTA2,
RNF103-CHMP3, HAPLN2, SAXO4, EDC3, SLC46A2, GSK3B, SPRR2A, HNF1A, VARS1, ZCCHC24, SLA2, SH3RF2, ZNF461, COL3A1, SLC38A10, RSPH3, ABCC12, COPS7B, IRAG1, TRIM67, ZNF417, HBE1, OR51B5, HBG2, GPRC5B,
EMC4, CCDC124, BTNL2, WFIKKN2, RPL39, ATP7B, NBPF26, SOX30, NOTCH2NLC, MAP3K4-AS1, PPID, TRAPPC13, ZNF577, SHLD3, SSTR3, BTN2A1, SYSRN, COL6A2, THAP12, GVQW3, CCNB3, TUFM, SH2B1, FGF13, BPNT2,
PKN2, CNOT2, SENP1, MYO3A, HCLS1, NOL7, LIMS2, HSDL1, DNAAF1, MTARC2, MAGEA2B, FCER2, RPEL1, CD300A, SOCS3, CIMAP2, SFTPD, GCLC, CYP2C8, CHAMP1, APOL4, STRA8, BLOC1S2, LYSMD2, TMOD2,
HSFX2, SLC10A2, SOX3, RCVRN, FMC1-LUC7L2, KRTAP2-2, MIXL1, PDPK1, SF3B5, PGAM4, RER1, GHRH, CAMK2D, PRND, ADD1, CHRNA10, SF3A3, CATSPERZ, DEPDC7, ALOX15, FGF17, PSMD8, ZNF124, IGLL1, FAM50B,
IMP4, EOLA2, CHAF1A, NRF1, PDP2, SLC25A10, TSC1, LETMD1, KMT2D, COX4I1, PLPP7, ODF4, GNG3, CEP192, POLR1A, IL17B, SCRT2, USP17L17, USP17L12, USP17L11, USP17L18, PIP5K1C, PRKAA1, POMGNT1, HGD,
GGCT, METAP1, MRPS22, DYNLT2B, TGDS, RHOD, GDF9, MCM6, PLIN2, NDRG1, ZMAT4, TICAM1, CCL17, FRMD4B, VASH2, DAB2IP, R3HDM1, TTC9B, KANK2, UTP11, ARMCX5, BUD23, PPTC7, TIGD4, MEGF9,
KLRC1, SUCLG1, SLC25A15, H2BC21, PLEKHG7, NAA60, ZNF597, ETFDH, MIDEAS, NFXL1, STIMATE, STIMATE-MUSTN1, SYT7, NDNF, MS4A4E, TSNAXIP1, OR4C15, CHST6, ZNF829, ZNF568, SH3RF3, DTX2, ZNF317, RPS2, AMT,
CBLL2, LMX1A, AGO3, TRIM55, NUDT22, CXXC5, CLDN5, CPEB1, KIAA2012, IFT43, ARHGAP31, POLR2J3, DOCK3, KPLCE, EMC7, SLC4A1, IFIH1, FXYD5, CYCS, ACKR4, CRTAM, RYK, DHX15, SLCO1B1, SLC25A34,
CYP27C1, LYPLA2, RALA, RELA, SYNE3, RSPH6A, TMEM163, GABRB3, SCIN, ZNF160, OR2M7, POLD1, KCNN4, KCNJ8, KLK2, TEDDM1, MMRN2, LGI4, NDUFA2, CNMD, NFKBID, IFT22, TCF23, FAM90A12, FAM90A24,
FAM90A22, ERCC3, FBXL18, TESC, CDHR2, TEX10, ARL16, LY6E, GALK1, ARMC8, KRT71, GH1, TIAM1, KLLN, MLDHR, CCDC169-SOHLH2, RNF220, FAT4, CD79A, ELF5, AGXT2, CCDC200, LNX2, METTL14, IPO9,
PLK3, NCAPG, CDCA5, ZFPL1, PEX5, CIAO2A, UBL4A, EREG, TIMM8A, SNX33, AGO4, AK2, PKNOX2, PRSS37, ECI1, PRAMEF1, RAX2, OR12D2, AQR, LRP1B, MMP9, PRELP, SH2D2A, HNRNPA1, CBX5,
MSANTD2, ARHGEF35, ACER1, MYEF2, ING5, DTYMK, B3GALT6, CDPF1, FAM199X, PTPN5, OPN1SW, EXTL2, SLC67A1, KIR2DS4, ZNF397, KIF11, IDE, CCNI, IGSF8, ERP29, FRMD7, GPR180, S100A6, P4HB, CAB39L,
CARD9, PGAM5, HLA-DQB2, CIMIP2A, TIAL1, DNPEP, ZNF831, ZBTB45, ZDHHC11, SNX15, FBLN2, VPS13B, GARIN5A, TMEM256, OR11H4, HLA-DQA2, ERICH3, MRPS11, MRPL46, P2RX1, EIF3D, ARL4A, RIBC1, OLFM1, CCDC154,
ITPRIPL1, ZNF655, GAMT, ARHGAP30, HIPK3, ZNF574, ADAM10, SLC27A3, KCNJ2, GML, DHX37, MYO1D, GNG11, CGB2, CEP112, TMEM91, NPC1L1, KRT86, PIGC, RGL4, S100A7, TNFRSF14, TSBP1, SSNA1, SPRED1,
TMEM39A, SLC5A8, MED27, TLR3, PRIM2, IL13, PTGES3L-AARSD1, RUNDC1, MCL1, TRIML2, APCDD1, UBASH3B, RRAD, ELOVL6, NCLN, MIEN1, SMOX, TRMT112, MND1, AEBP1, LTBP3, DEFB127, SENP3, ZBED2, IKBKB,
KCNJ14, RBBP8, MRPL20, DNAH2, LCE3E, PARP14, KIF5B, WDR90, EXOSC7, SSX5, HSBP1L1, ADCY8, FYB2, AURKAIP1, PIGA, ODAM, IRX6, NEU4, SCFD1, PRKCD, CDHR1, NGEF, ZNF525, HLA-DMA, MCCD1,
RCSD1, KCNMB3, FOXN4, NLRP1, RORA, LMBRD2, ARB2A, RCOR2, ANKRD39, PPEF2, ANKRD23, GJD3, CALML5, RNF144A, TIMP3, FBXO3, KRTAP6-1, ZNF564, ATOH7, MYT1L, HCAR3, ZNF235, PKHD1L1, OR7G1, TFE3,
RIMBP2, ZFPM1, TMPRSS3, LPIN1, PTPN14, MAP4K2, CLCN2, TNNT3, DUSP13B, UCMA, HCAR2, EPX, SSX2, ZNF823, CAMKMT, PREPL, PI4KB, PIGL, SLC25A22, RCAN1, FAM174C, CAMSAP2, ISG20L2, METTL25B, ITGAX,
CLDN15, NMT1, TAF9B, LINC02210-CRHR1, POU2AF1, GAL3ST3, MIURF, DPP6, CHD3, SSX7, EIF2S3, SLIT3, CD70, SFRP2, ZMAT5, AP2S1, SLC38A11, B3GNT2, KCNK5, ANKRD13C, ZNF256, CCL14, SVIP, ARMH4, COLQ,
HOXB13, ARHGEF39, IFNL3, PHOSPHO1, FOXE1, SPEG, CSF1, TMPPE, PHYHIP, GLB1, IER3, KRT74, ROBO4, KIN, FLCN, OR11H1, CES3, GPR139, ST6GALNAC4, ARL6IP1, SH3GL3, OR1D2, LAMC2, UTY, POC1B-GALNT4,
TRIM43B, FBXO17, CACNA1S, POU2F1, CCNF, GPX3, TMEM198, KIAA0586, HTR3E, FXYD7, RAD21, STEAP3, AGBL3, IGSF9B, MPPED1, AZIN1, DCAF4, TOP2B, ACTC1, CHCHD2, ZMYND10, C4BPB, FOXO1, SYNPR, FBXL7,
MBD4, TMEM200B, MSH6, SPMIP3, TRIM71, ZNF157, FADD, PERM1, NOB1, RHD, ASB6, OR11H12, LRBA, HOXC8, ANO2, FBXO27, AUTS2, LEMD3, DPH5, IFT52, MAGED4, BCL2L11, DOCK10, TIGD1, EIF4E2,
CPAMD8, C4BPA, GPA33, ZDHHC4, ATP8B2, WNT3A, GPC3, CCDC24, SBF2, FAM110A, CIMAP1B, ACTRT2, USP17L4, CNTRL, MRPL17, OR10G6, ARMC9, CHAC1, GLUL, OR3A2, FTSJ1, GRAP, OR52B6, MS4A8, LDAH,
TKFC, SEPTIN11, ZFAND4, ARL5A, ARC, KRT3, ALG8, TRIM6-TRIM34, OR6B3, LYPD4, DMRTC2, GATAD1, KLK4, IL18, PPM1B, ZNF562, QARS1, ST8SIA5, PDZD7, DZIP3, CIP2A, LRRC8A, CIAO3, HSPA4L, KRTDAP,
ERLIN1, F2RL2, PDPR, OSBPL11, ATP6V1B1, SECISBP2, VSIG10L, LYPD6, STK39, REEP4, TVP23C-CDRT4, TLE4, MRPS35, KRTAP5-1, EIF5AL1, NUTF2, MYO1F, MYO1E, SPATA17, NANOGP8, LRRN4CL, CFTR, ACY1, ABHD14B, PLXDC2,
NT5C1B-RDH14, ADCY6, SNX6, BMP4, XAGE1A, H1-0, CASQ1, LMTK1, BEX3, CLPSL2, TP53RK, SAAL1, SLC12A1, EMP1, HYCC1, CGNL1, BICD2, CHRD, SPRY1, OTX1, NUP93, LYRM2, SCARF2, SHISAL2A, ESYT3,
DLGAP4, SARAF, EXOC6B, DGKG, XK, CD99, AASDHPPT, TMC8, ZNF212, RASAL2, ZNG1C, PDE1C, MRGPRD, SUMO2, PLPP6, ZZZ3, SLC22A1, TMEM222, RPL12, LRSAM1, TRIM32, PRSS8, CMBL, TPCN2, PDE4C,
PHAX, OR56B4, MROH1, DNAJC6, ATXN1L, ABCG5, MFF, AP3B1, USB1, SHC4, AGRP, LRRIQ3, FPGT, FPGT-TNNI3K, ACAA2, HOXA3, PALS2, GOLGA8G, SERPINB7, TMEM258, FEN1, DHX8, S100A8, FAM89A, POMGNT2,
GUCY2D, SYCP2, LEO1, SLC6A8, RHBDL2, MAPK12, RAB1A, VCP, PLAT, HELZ, FMNL1-AS1, MOXD1, RNF7, CLEC3B, VPS36, GIMAP6, FAM9C, GHRL, PRSS2, MYG1, VPS52, RPS18, CILP, PTPRZ1, ABCC4,
DCSTAMP, NRP1, PRAMEF18, NEXN, SCAND3, NPIPA2, AKAP17A, LSM1, SLC4A3, CA2, ZNF213, IMPDH2, PDGFRB, HSDL2, JAGN1, EID1, LOC107987479, MSANTD4, BAMBI, CASZ1, PRUNE2, MCRS1, PRPF40B, KRTAP11-1, RBM12,
ZNF703, PJA1, HMBOX1, INTS9, FBN3, SUSD3, POU2AF3, PHAF1, NKAIN3, LCTL, SEC14L4, RALGPS1, RTN1, SFXN5, FGGY, EBNA1BP2, STRADA, KIAA0040, LY6S, TMEM62, VSX1, C1QTNF6, S100A5, DMRTC1, CYP27B1,
MAGEA9B, RPE65, LEPROT, CCNE1, SLC16A4, DIAPH1, DGKA, ACACB, RBM14-RBM4, DHDDS, CD300E, SH3BP2, COMMD9, SLC8A2, DPM1, MOCS3, USP48, ELMOD1, DBR1, PRICKLE1, ZNF442, DOLPP1, CCL13, NEK2, CLEC18A,
SOX10, TOPBP1, TRPV1, SARM1, SIRT6, ANKRD24, UROC1, SEMA6D, HHATL, WDR86, F3, ZNF502, PLA2G10, VDAC2, CHCHD3, ZNF394, ITPRIPL2, MESP2, NDUFAF5, CHRM3, DHX34, OR52B2, MARS1, ADA2, IFITM2,
MROH7, GGNBP2, AMBRA1, CEP72, FBXL13, CD320, TRPV3, SLC8B1, RNASET2, BRD8, KIF20A, TRPM7, GABRR2, ANKRD36, DLK1, SIGLEC14, SIGLEC5, HOXB7, LTF, DZIP1, BRMS1L, ESCO2, TOR2A, RBKS, TLR8,
APLNR, LCA5L, LTBR, DIPK2B, SGTA, KCNB2, ESPL1, TCEANC, CELSR2, GAR1, PFKFB2, MTBP, PTPRCAP, NSMF, MANBAL, SGO2, UBQLN3, LRRC24, CLEC2A, RTN4R, ORC4, KRT27, TRIM62, ERMN, KRTAP13-2,
CMC1, RNASEH2A, TSPYL6, ILF3, JAK3, KRT10, HSP90AB1, SNCAIP, MXRA8, BTG2, CGB8, CGB3, ACTR1A, LRRC14B, TMEM234, IFT57, KRTAP12-2, STEAP2, F8A2, ZNF488, SHCBP1, GPR15LG, XIAP, FHOD1, ISL1,
VRTN, ABCD4, CFP, DOK3, IMPG2, ZDHHC22, PLA2G2F, GEMIN5, RFPL4AL1, VSIG2, ART3, HEXIM1, TOX2, SGMS2, TGFBR1, ANKZF1, HEXIM2, ATG9A, CHURC1-FNTB, TBX4, ASB7, TTPA, FAM181A, EEF1AKMT1, HOXB8,
BTRC, MYO1A, CALM3, CRHR2, AARS2, CSDE1, SCGB3A1, ZKSCAN4, GOLIM4, ZNF648, CCDC157, ITLN2, IL10, HCRTR1, ARPP19, PCDHA4, JPH4, IARS2, FAM236B, CIMIP3, DNAJC1, TYW1B, PRR5L, CROCC2, HJURP,
ZEB1, RHOBTB3, ASB1, CREB3L1, RASSF9, GPR75-ASB3, SPEM1, NPSR1, CPLX4, ABHD2, CHI3L2, NEDD4, NCBP1, TSTD2, YIPF2, TIMM29, TMEM244, GDF10, KCNK7, AQP7, BAK1, TOR1AIP2, CYBC1, CCM2, P2RY10,
PLPPR1, LRRC14, NYX, ARIH1, LRP12, SLC17A7, KCNJ10, NUP58, RPL14, ERICH4, DEFB136, TMEM140, LAMC3, TIMP2, HNRNPH2, DIRAS2, FNDC9, SACK1G, TMEM132C, CD8B, P2RY2, DENND4A, TMEM272, FGFR3, TYK2,
SLC7A4, ZC3H4, EEF1AKMT4-ECE2, KDM6A, ANAPC15, DRC11, ATAD5, WDR46, GZF1, PRAMEF17, MT1F, SYTL3, RBMS1, HAPLN3, GPAT3, NANP, LY6G6C, MAP6, LNCOG, SPDYE14, GPR4, OR51B6, MEMO1, RAD54B, THEM5,
ADAT2, PEX3, ADHFE1, ATP4B, THAP3, SLC13A1, RFT1, CCDC28B, STAT5B, EXTL1, ZNF585B, CTDSP1, TMEM128, ZNF630, SH2D4B, TMEM182, DBX1, SLC67A2, STAT6, IFI27, TBCEL, ANKK1, NPFF, LINC02854, GSTM2,
PGM3, VTI1A, BRD1, ETFRF1, DNAI7, SCT, RAB38, CDH17, KRTAP19-5, PTAFR, ATP1A2, ELANE, POU3F4, SLC12A3, METRN, DENND1C, GPRIN1, SLC25A16, LMF2, CREB3L4, AZGP1, MYORG, ETV3, RORC, KRT80,
PGAP4, SYNGR3, SEPSECS, KIAA1210, ANXA6, CMYA5, THSD4, KIF22, SIRT7, ALDH1B1, UQCRFS1, ISCA2, PEX13, SLC7A3, FLG, DOK5, DHRS3, CCDC141, CRACR2A, HS6ST2, TMEM68, CMTM8, PTGES, RIOK3, SLC38A4,
TMC3, RARS2, ORC3, LINGO3, GNGT2, EXOC7, DNAJC28, NRDC, COX10, AK4, CBX7, NIM1K, CCR5, NCF4, CCDC71, PSORS1C2, MLIP, ACP5, RETSAT, CRACR2B, BNIP5, TAF5L, URB2, TMOD3, FAM221A,
SLC49A3, FBXL19, CIB4, ITM2C, PAX7, ZNF75A, JMJD4, KCNB1, MLXIP, TRIM14, DCAF4L2, GALNT11, TMEM61, POLR1D, GFAP, POMZP3, KRTAP5-3, BPIFB6, ZBED6, ZC3H11A, GSTT4, CNOT6L, CD209, TMEM247, MAP7,
UBQLN2, ANKRD44, ITPK1, DOCK6, FGF23, TAS2R20, FAM184A, DEPDC5, C5AR1, TBL3, KIAA1191, PRSS36, IP6K1, GSK3A, AHR, KCNK3, LRIG3, PKNOX1, SPDEF, MTCL1, MGMT, TCHHL1, ERBB4, RPL27A, ZNF507,
TRIM66, OR9A2, EPHB2, AKAP13, PABIR1, ABCA10, MGAT4C, FBRS, SLC35F5, SHISA9, PRDX2, KNDC1, THSD8, NEO1, L1CAM, TGM1, MAGED2, CD3D, LETM2, KANSL1, SGSM2, PNLIPRP2, SEC14L1, MRPL49, FAU,
SDCCAG8, TIAM2, DCXR, TFDP2, IFFO1, STK4, SLC25A24, CLPTM1, ABCA1, ZSCAN25, TNFRSF13B, OR8B3, ADTRP, FEZF1, TUBB2B, ATP11A, MMAB, APOB, EAPP, BOK, CENPM, TMEM121, NUDT18, OR4K5, UBXN1,
SMIM45, ANKRD28, CAMKK2, PCF11, KCNMB1, CGB5, MYOM2, SMCR8, TOP3A, TAF11L10, CFAP97D1, CTRC, OPN1MW3, CYP2D7, ITPA, BAIAP2L2, DACH2, STIL, FAM185A, LCE6A, PTPN7, EXOSC6, ZNF737, PARK7, RNFT1,
CEACAM16, FOXD4, DEFB108B, DDI2, OR8G1, ADCY2, SCO2, THY1, WWC3, EHD3, ERBB2, CAPN14, CMPK2, IL12RB1, RFPL4A, RASA3, LTV1, ESAM, TSR3, NABP2, GNPTG, CYP2S1, FCGR2B, ZNF418, AHSG,
IL1RAPL1, CXCL16, BEGAIN, CCRL2, CATSPER4, EFNA1, CDK6, TBC1D31, ADARB2, CCDC59, METTL25, BTN3A3, KRT85, SLC17A1, ABCB9, FAM3B, TACSTD2, PARP11, F8A1, SLC16A11, CCDC15, MED25, LGALS16, RNF123, MYCL,
LIX1, DTX3, DOCK4, SEMA4G, ALAS1, TAAR6, MXD3, ASAH2B, RBM11, RP9, BBS9, HSD17B14, DCP1A, NAT10, PDE4A, HAUS6, TIFAB, OR5AN1, WWC1, ZRANB2, PIP4P1, SLC31A2, BTBD19, MROH2B, PCDH8,
FTL, VPS54, GABRG1, DDIT4, IQGAP3, TBXA2R, SRPK3, RABEPK, ESRRB, BDKRB2, FOXN3, NFX1, MMP24OS, GNG12, ZMYM4, TNFRSF21, CLTC, SLC12A9, TSPO, XKR6, LINC02560, UQCRH, DCP1B, ATP9B, THSD1,
PDIA4, DENND1B, FHL5, SHLD2, CYP2F1, RABL2B, PKIB, SERINC1, ABLIM1, SLC22A11, CFAP43, PTPRK, BRCA2, RPL5, CALML3, SLC22A17, ICAM3, KLK13, MYL10, CELF3, MTFR1L, TLK2, GCGR, IFI30, ZNF470,
CARM1, DUXA, MRAP2, NUB1, TRIM49D2, DMTF1, LINGO1, PABPC1L, MMP24, CRYGB, KLRF1, PRAC2, GRAP2, GSTT2, GPR31, ZNF607, SERPINB5, PHGR1, TTF2, H2AC20, SMCP, FABP3, ZNF695, PRPF31, ADCY5,
CTSW, TFR2, SULT1A3, FAM90A7, FLRT3, DDRGK1, HGS, UQCR11, CCDC87, PGR, DMRTA2, GRIN3A, NBPF8, DDX56, AP2M1, MTF2, GBX1, CA6, STPG4, PRPF38B, DEFB123, FAM240C, FBXL14, ATP6V0A4, WARS2,
CEACAM8, LYZL4, SELENBP1, HSPA6, EMC8, PLEKHM3, PCDHB16, EML5, SF3A1, ARHGAP10, TYW1, FERD3L, ALDH3B2, TAF11L7, MTMR4, TXNDC11, HTR6, CSPP1, TTC22, GPX2, EDNRA, CC2D2B, COX5B, ADRB2, RCOR1,
DHX58, FUOM, MSANTD3-TMEFF1, TRIM33, TRMT44, OGG1, INSR, ZNF888, ZNF181, FAM153A, TH, DUSP22, TTC12, PIP5KL1, EDN2, SEC31B, B3GAT1, P2RX6, FKBP11, TSPAN4, TSPY8, TSPY4, TSPY9, OR1E2, TPSG1
